# H4

Organism: Homo sapiens
Source: Harmonizome dataset GDSC Cell Line Gene Expression Profiles
Set type: cell line
Association: gene-cell line associations by differential expression of gene across cell lines
Measurement: gene expression by microarray

High expression (176):
OSGIN1 CCAR2 TFE3 TNPO1 CARS1 NR1H2 IL6ST SLC25A36 NUDCD3 DGKD FKBP14 DLEC1 AMELX RALA ANKRD11 CHAC1 CDX4 MC5R GFM1 WIPI2 EIF2AK1 KCTD15 UBAP1 TAC1 DNPEP
NT5C RNF216 TNFRSF10B CCPG1 LONP1 DDIT4 NFE2L1 MED8 RAD23A PITPNM3 ROM1 MASP1 NHP2 INHBE JADE1 AJAP1 GTPBP2 ISOC2 LOC145678 SLC7A11 FGF21 CD151 IGFBP5 MOCOS MRPL52
CHMP6 YKT6 PODNL1 TAF10 HHIPL2 PRPF31 ZNF444 CXCL3 ZFAND3 WIZ RRP8 NAT8B BLVRB HAB1 PAPPA2 ZNF580 PRDM9 CANX MSC SCT SERPINH1 KCMF1 FOXF1 REXO2 AHCYL1
AIMP2 RIT2 SPTA1 SHOX OR3A2 ATP8B2 LARP6 UBE3B CKAP4 TMEM161A TIMM44 EHMT1 TAX1BP1 NAT9 IDO1 AP2S1 ZNF419 LINC00869 TNIP2 SNX13 VWA5A SPANXC FBXO17 PRRX2 TNFRSF1A
TRIB3 CST8 CMKLR2 NEO1 PKD1 ARHGAP28 SEMA3D ETFB LMAN2 LRRC3 KLF1 GAA ZSCAN31 PEX6 CNOT3 APRT RNF41 BZW2 NECAB2 ZNF532 SLC6A9 MAP1A PLEKHA4 ETV2 ITGA8
SLC31A1 GRB10 OTUD4 TBC1D9B SLC39A14 SH3BGR HIBADH CLASP1 PIGO SOX12 HHLA1 CRX HMBS CYP21A2 SARS2 CDKN1A WLS AHR HEMK2 PZP PLA2G1B PRR7 PAX7 ECE1 CASK
KIR2DS4 CTH ZNF428 PCK2 TTC4 POLD2 SCMH1 PDLIM4 FLOT1 GAPDHS P2RY11 FTL CNTNAP1 H6PD SIAH1 IFI35 ARHGEF2 OPRL1 KATNB1 ORM1 MRM2 BAX GRPEL1 MRC2 P2RY14
JMJD4

Low expression (121):
DIS3, CAPN5, DAAM1, PCMT1, DLEU2, CEBPZ, HMGCR, HSPA14, CAPN15, EFL1, HSPH1, ZFX, TMEM115, TSPYL1, HNRNPF, LAMTOR3, CUL2, ZNF318, IK, MSH2, DRG1, ACTG1, FKBPL, ZNF253, NDUFB6,
ORC3, RAB11A, PIGZ, ERCC5, HBS1L, CPEB3, NRBF2, SLC17A5, COQ3, AP4M1, ATP6V1H, GLYR1, GLE1, CTNS, LIMD1, STAG2, RPF1, AP1G2, TUBGCP5, RCOR3, PPP1CB, HSPA8, RBBP7, MAP3K7, MTRF1,
C1GALT1C1, ZNF510, EXOSC10, TRIM33, PCBP1, HSPA1B, TTC27, KPNA3, NKTR, N4BP2L2-IT2, ALK, RNF111, RBM12, ZFC3H1, ZNF688, KCNMB4, PSMC3, RAB5A, KNTC1, EIF4B, BBS7, PQBP1, NEDD9, MYO5C, RNF115,
ARRB2, OSGEPL1, DDX1, NPEPL1, IGL, SDCCAG8, MED23, NAA16, TNRC6B, MTF2, CASP8AP2, FBXO34, SIKE1, GLUD2, ATP5MC3, DNTTIP2, PTEN, KAT2B, TNS1, RABIF, UFL1, NT5DC3, KLHL9, RAD21, PELP1,
ZNF273, STXBP3, SYNCRIP, KLF12, PPP1R3D, CCNC, MDN1, MRPL9, ACADM, ARPC5, SS18L1, ZNF430, ZNF180, MLLT10, ANKRD10, KIDINS220, ZNF7, HSPE1, EIF3D, UQCRB, SF3A3
